Organism: Canis lupus familiaris
Source: Gene Ontology annotations
Aspect: biological process
Evidence codes: IEA electronic annotation

Genes annotated directly (2):
- SCRG1 (stimulator of chondrogenesis 1): involved in, IEA
- SIX2 (SIX homeobox 2): involved in, IEA

GO term: mesenchymal stem cell proliferation
The multiplication or reproduction of mesenchymal stem cells, resulting in the expansion of a stem cell population. A mesenchymal stem cell, or MSC, is a cell that retains the ability to divide and proliferate throughout life to provide progenitor cells that can differentiate into specialized mesenchymal cells.
Identifier: GO:0097168
Synonyms: MSC proliferation
Parent terms: is a stem cell proliferation
